Organism: Homo sapiens
Source: ChEA3 tissue library, innate immunity
Content: genes co-expressed with the factor in samples of this tissue

Co-expressed genes (300):
GUSBP2, ALG11, UBTFL8, FARP2, C10orf71, RP11-64C12.3, ZKSCAN3, ZNF486, MAEL, ZNF429, OSBPL10, NT5DC3, TMC7, ZNF90P1, FCRL2, MITD1, LAMB4, UBE3D, ZNF345, ZNF571, ALOX12P2, ENAM, POLN, SEC14L4, TM4SF18,
COQ10A, OR13I1P, GDA, RP11-532F6.2, AP006285.1, AP006285.2, ZNF157, TMC1, ACSL6, TRAPPC2, DAND5, ATP5MC2P3, CDHR2, GTF2IRD2P1, ZNF788P, TSPYL1, EPPIN, ZNF506, USPL1, CCL16, VWA5B1, ZNF383, ZNF814, AL354828.1, C2orf81,
C6orf141, POLR1G, DELEC1, TMEM105, IGHJ3, PIM2, MTND4P30, FRG2C, PCDHB13, TAS2R30, POU5F1P4, MYCBPAP, ZNF568, CH17-472G23.2, PRDM9, ASB11, CHEK2, AC093162.5, CTD-3105H18.18, OFD1P17, RP11-23J18.1, ZIK1, CCDC158, ROCK1P1, TAF2,
TAF8, ZNF273, CFAP70, RPL21P134, PCDH11X, ZNF461, POU5F1, A1CF, DUX4L46, DLEU1, OLAH, METTL6, MISO1, SEPTIN7P2, GABPB2, B3GALNT2, IGLV1-47, RNF138P1, FRMD8P1, GTF2IP2, CTD-2501B8.1, SDE2, RPSAP43, ELAPOR1, RP11-804M7.1,
CAPN13, TNFRSF13B, GTF2IP6, ZNF826P, SIM2, MDM4, TVP23C, IGKV3-15, RASSF6, AARD, FMR1NB, NLRC3, TSSC2, CTA-351J1.1, AL022397.1, AC019181.3, TMEM256P2, AC008746.5, FDPSP6, AGXT, ZDHHC20P4, PCDHA10, TAS2R43, SLC15A1, TBCK,
ZNF7, RP11-361M10.3, HPR, RP11-775L16.1, RHOQP1, RP11-280O24.3, RP11-777F6.3, RP11-263C24.3, ATP8A2P3, RP11-106D4.3, BTNL9, AL354828.2, RP11-322D14.1, ZNF556, RP11-562A8.1, IGHV3-11, CWF19L2, TRAV18, EVX1, CLK3P2, AC141272.1, DUX4L16, MKRN9P, CHRNG, HMGB1P45,
RP11-526K21.2, KRTAP5-4, ACADL, KIF6, CIAPIN1P, SLC25A15P3, CTD-2062A1.2, POM121L14P, ZNF396, HAUS3, RP11-157F20.1, ZNF705B, ZNF29P, RP11-70K10.2, RP5-892G5.2, RP11-760D2.12, HLA-Z, POLB, SULT2A1, AC016694.2, ZNF490, POM121L6P, NACAP7, OR2X1P, RPS27P22,
OR1S1, CTD-2195M18.2, HMGN2P30, CTD-3233P19.7, OR5D14, RP11-883G10.1, AC009945.4, MTCO2P3, OR4K17, NDUFA5P3, AC010086.1, OR52M1, LA16C-17H1.3, TRAF5, SIRT5, RPL31P52, CYMP, RP11-173E2.1, C6orf58, PKHD1, PCDHA9, NXNL2, C19orf44, CIMIP2C, RP11-403I13.10,
IQANK1, KRT8P3, MEIOC, AC093838.4, CFAP97D1, DR1, RAET1E, KRT72, POU2F3, NDUFB4P8, RP11-49K24.5, RP11-430H12.2, HELB, CYLC2, DGKE, QRSL1, GRAP, SLC39A5, ADH1B, POM121L7P, PXMP4, LONP2, LYRM7, ZNF37BP, RP11-723O4.3,
LRRC14B, DMBT1, TCP11L2, ZNF829, RP11-792A8.3, CCDC27, KIAA0586, LY6G6E, BCL11A, PKD1L2, SENP7, INPP5B, RCL1, CPNE5, ZNF766, ZNF665, ZNF791, WDR87, RASEF, SACK1F, ANKRD44, SLFN12L, AC006946.12, HOXA4, HMGB3P20,
ATP2C2, ZNF675, TRAPPC3L, RECQL5, AACSP1, RPL13AP3, PLSCR2, CTD-2026D20.3, EFCAB5, IZUMO2, AP002962.1, SLC6A20, KBTBD12, SLC5A12, C6orf132, RP11-1094M14.8, DGCR5, RP11-544A12.5, TRIM73, AL365202.1, LRRD1, ATG9B, TAS1R3, FUT1, ZNF483,
USHBP1, RIMBP2, C20orf204, ZNG1E, SLC6A4, GTF2IRD2, NUP88, DNM1P46, RP11-564A8.4, AC068134.10, MTO1, RP11-344P13.3, HTR1D, OR7D2, SPATA6L, ZNF92, ZNF519, SMARCE1P5, RP11-111M22.2, ZMYM5, HYKK, FAM185BP, DDX50P1, ABHD1, SETP3

Transcription factor: ZNF669 (zinc finger protein 669)
